endosome transport via multivesicular body sorting pathway (GO:0032509)
Drosophila melanogaster, FlyEnrichr library GO Biological Process 2018

Set type: genes annotated to a Gene Ontology biological process

Genes (20):
- Vta1 (Vesicle trafficking 1)
- Vps25 (Vacuolar protein sorting 25)
- Hrs (Hepatocyte growth factor regulated tyrosine kinase substrate)
- Rab5 (Rab5)
- Chmp1 (Charged multivesicular body protein 1)
- Rab7 (Rab7)
- Vps28 (Vacuolar protein sorting 28)
- Vps20 (Vacuolar protein sorting 20)
- Vps60 (Vacuolar protein sorting 60)
- lsn (larsen)
- kst (karst)
- CHMP2B (Charged multivesicular body protein 2b)
- Vps2 (Vacuolar protein sorting 2)
- shrb (shrub)
- AnxB9 (Annexin B9)
- Mon1 (Monensin sensitivity 1)
- Ccz1 (Caffeine, calcium, zinc sensitivity 1)
- Ist1 (Ist1)
- Vps24 (Vacuolar protein sorting 24)
- CG30423 (uncharacterized protein)
